# spectrin-associated cytoskeleton

Organism: Homo sapiens
Source: Harmonizome dataset GO Cellular Component Annotations 2025
Set type: cellular component
Association: gene-cellular component associations from curated gene annotations
Measurement: association by literature curation

The part of the cytoskeleton composed of spectrin, protein 4.1 and ankyrin. Spectrin-associated cytoskeleton is associated with the plasma membrane. (Gene Ontology, GO_0014731)

Genes (8):
ANK1, ANK3, DMTN, EPB41, RHBG, SPTA1, SPTB, SPTBN1

Link: http://amigo.geneontology.org/amigo/term/GO:0014731
